# asr iModulon

Organism: Escherichia coli K-12 MG1655
Source: iModulonDB, dataset precise815
Method: independent component analysis of an RNA expression compendium
Expression variance explained: 0.16%

Member genes:
- asr (b1597): acid shock protein

Regulator: PhoB and RcdA and H-NS and RstA
Category: Redox Stress
Overlap with the known regulon: precision 100%, recall 100%
